Organism: Rattus norvegicus
Source: Gene Ontology annotations
Aspect: cellular component
Further genes annotated only to more specific terms: 1825
Evidence codes: EXP inferred from experiment; IBA biological aspect of ancestor; IDA direct assay; IEA electronic annotation; ISO sequence orthology; ISS sequence or structural similarity

Genes annotated directly (52):
- Gbp2 (guanylate binding protein 2): is active in, IBA | located in, ISS; ISO
- Socs1 (suppressor of cytokine signaling 1): located in, ISS; IEA
- Stard4 (StAR-related lipid transfer domain containing 4): located in, ISO | part of, IEA
- Tmem35a (transmembrane protein 35A): located in, EXP PMID:20685870; IEA
- Flrt3 (fibronectin leucine rich transmembrane protein 3): located in, EXP PMID:15485775; IEA
- Kif1b (kinesin family member 1B): is active in, IBA | located in, IDA PMID:12204119
- Slc30a7 (solute carrier family 30 member 7): is active in, IBA | located in, ISS; IEA; ISO
- Hyal2 (hyaluronidase 2): is active in, IBA | located in, ISS; ISO
- Agtr1a (angiotensin II receptor, type 1a): located in, IDA PMID:14559250
- Tesk1 (testis associated actin remodelling kinase 1): colocalizes with, IDA PMID:18216281
- Traf3ip2 (Traf3 interacting protein 2): is active in, ISO
- Rhcg (Rh family, C glycoprotein): located in, IDA PMID:16434569
- N4bp3 (Nedd4 binding protein 3): is active in, IBA | located in, EXP PMID:24044555; IEA; ISO
- Mlc1 (modulator of VRAC current 1): is active in, IBA | located in, IDA (part of brain) PMID:19931615; IEA; ISO
- Corin (corin, serine peptidase): located in, IDA PMID:20613715; IEA
- Emp2 (epithelial membrane protein 2): colocalizes with, ISS | located in, ISO
- Abca2 (ATP binding cassette subfamily A member 2): located in, IDA PMID:16539677
- Tepsin (TEPSIN, adaptor related protein complex 4 accessory protein): located in, EXP PMID:22472443; IEA; ISO
- Pi4k2a (phosphatidylinositol 4-kinase type 2 alpha): located in, IDA PMID:21998198; IEA; ISO
- Hcrt (hypocretin neuropeptide precursor): located in, EXP PMID:9419374; IEA
- Optn (optineurin): located in, IDA PMID:15837803; IEA
- Gad2 (glutamate decarboxylase 2): located in, ISS; IEA
- Cmtm3 (CKLF-like MARVEL transmembrane domain containing 3): located in, ISO | part of, IEA
- Htr2a (5-hydroxytryptamine receptor 2A): located in, EXP PMID:11960784; IEA; ISO
- Wasl (WASP like actin nucleation promoting factor): located in, IDA PMID:20730103
- Elavl1 (ELAV like RNA binding protein 1): is active in, IEA; ISO
- Dnm3 (dynamin 3): located in, EXP PMID:9725914; IEA
- Nsf: located in, IDA PMID:9165027
- Prom2 (prominin 2): located in, IDA PMID:17109118
- Slc4a7 (solute carrier family 4 member 7): located in, IDA PMID:16144965
- Grip1 (glutamate receptor interacting protein 1): located in, EXP PMID:10436050; IEA; ISO
- Rab8a (RAB8A, member RAS oncogene family): located in, IDA PMID:15837803
- Gbp1 (guanylate binding protein 1): is active in, IBA; ISO | located in, ISO
- C5ar1 (complement C5a receptor 1): located in, EXP PMID:12464600; IEA; ISO
- Axin1 (axin 1): located in, IDA PMID:11113207; ISO
- Rab11b (RAB11B, member RAS oncogene family): located in, IDA PMID:12051767; ISS; IEA; ISO
- Napa (NSF attachment protein alpha): located in, IDA PMID:9165027
- Klc1 (kinesin light chain 1): located in, EXP PMID:14970196; IEA; ISO
- Gabarap (GABA type A receptor-associated protein): located in, EXP PMID:25172774; IEA
- Hyal1 (hyaluronidase 1): is active in, IBA | located in, ISS; ISO
- Kcnk1 (potassium two pore domain channel subfamily K member 1): located in, EXP PMID:9843722; IEA; ISO
- Vps33a (VPS33A core subunit of CORVET and HOPS complexes): located in, EXP PMID:11382755; IEA
- Myo1d (myosin ID): located in, IDA (part of intestinal villus) PMID:20089841
- Arfgef2 (ARF guanine nucleotide exchange factor 2): located in, IDA PMID:15198677; IEA
- Fes (FES proto-oncogene, tyrosine kinase): colocalizes with, IEA | located in, ISO
- Kcna1 (potassium voltage-gated channel subfamily A member 1): located in, EXP PMID:12177193; EXP PMID:8038169; IEA; ISO
- Trpm2 (transient receptor potential cation channel, subfamily M, member 2): located in, EXP PMID:16651700; IEA; ISO
- Adgrl4 (adhesion G protein-coupled receptor L4): located in, IDA PMID:11050079
- ENSRNOG00000063241: is active in, IBA | located in, IEA
- Myo1c (myosin 1C): located in, EXP PMID:22918957; IEA; ISO
- Has2 (hyaluronan synthase 2): located in, ISO | part of, IEA
- Hax1 (HCLS1 associated protein X-1): located in, EXP PMID:15159385; IEA; ISO

Genes annotated directly: located in, IEA (54):
Acsbg1, Anxa1, Ap2b1, Apbb1ip, Arcn1, Bloc1s6, Capg, Cope, Coro7, Dbh, Dpp7, Esd, Fam3c, Fgfr1, Fgfr2, Fnbp1, Ggnbp2, Grp, Hck, Kcnq1, Kdr, Kif21b, Ldc1, Lnpep, Myo1e,
Ocrl, Oprl1, Pdgfrb, Prss16, Ptpn23, Rab23, Rab31, Rab44, Rab5b, Rab5c, Rabep1, Resp18, Rhod, Rhof, Sec31a, Serpini1, Sgsm1, Sgsm2, Stx11, Sytl2, Tbc1d2b, Uvrag, Vamp7, Vipas39, Vma22,
Vps11, Vps45, Wipf1, Zfyve21

Genes annotated directly: located in, ISO (109):
Abca4, Adamts1, Adgrf5, Ankfy1, Anp32e, Aoah, Ap2a2, Apoa1, Appl1, Aqp2, Astn2, Atp7a, Atp7b, Atp8a1, Bdnf, Bicd1, Bicd2, C4bpa, Cadps, Cadps2, Cby2, Ccdc198, Ccdc88a, Clcn3, Cln3,
Clta, Commd1, Commd9, Ctsl, Cxcr4, Cxxc4, Dgkd, Dll1, Dst, Dysf, Ehd1, Ehd3, Enpep, Erbb2, Ermap, Fam91a1, Flrt1, Folr1, Gch1, Gipc1, Grm4, Has3, Hfe, Ifitm3, Ift74,
Itgb1, Laptm5, Lman2, LOC100363472, Lrba, Mall, Man1b1, Marveld2, Marveld3, Mpdz, Myo6, Myof, Notch4, Nrbf2, Nrbf2l1, Nrsn2, Ntf3, Pdpk1, Pgap3, Pkn1, Prdx5, Prf1, Prss12, Rab13, Rab14,
Rab25, Rab34, Rab6a, Rffl, Rnase6, Rusc1, Scn8a, Senp2, Serhl2, Serpinb3, Slc11a2, Slc39a2, Slc9a6, Snap23, Snx6, Sort1, Spag6l, Spast, Spred1, Stom, Stx2, Taok2, Tf, Tfr2, Tgfa,
Th, Tjp1, Trpm7, Usp14, Vamp2, Vamp3, Vgf, Wdr72, Zfp691

Genes annotated directly: is active in, IBA (19):
- Cd164 (CD164 molecule)
- Dennd3 (DENN domain containing 3)
- Dennd4a (DENN domain containing 4A)
- Dennd4b (DENN domain containing 4B)
- Gbp3 (guanylate binding protein 3)
- Gbp6-ps3 (guanylate binding protein 6, pseudogene 3)
- Hyal4 (hyaluronidase 4)
- Kiaa0319 (KIAA0319 homolog)
- Pld1 (phospholipase D1)
- Pld2 (phospholipase D2)
- Rac3 (Rac family small GTPase 3)
- Rhobtb1 (Rho-related BTB domain containing 1)
- Rhog (ras homolog family member G)
- Rnf157 (ring finger protein 157)
- Slc30a5 (solute carrier family 30 member 5)
- Tbc1d21 (TBC1 domain family, member 21)
- Tmem123 (transmembrane protein 123)
- Tmem198b (transmembrane protein 198b)
- Trak2 (trafficking kinesin protein 2)

Genes annotated directly: located in, ISS; ISO (8):
Abcg4, Add2, Caly, Flacc1, Hyal3, Mpeg1, Pdpn, Snx17

Genes annotated directly: located in, IEA; ISO (76):
Ankrd27, Ankrd9, Anxa13, Appl2, Arhgef2, Arrb2, Arrdc1, Arrdc2, Atm, Atp2c2, Bace1, Becn1, Btk, C10h17orf75, Cd93, Chmp3, Cst7, Ctsz, Dmtn, Dnm1, Dsc2, Dvl1, Dvl2, Ecpas, Eea1,
Fchsd1, Fndc3a, Gbp5, Gpnmb, Hps1, Ift20, Il15ra, Itch, Itga5, Jmy, Kiaa0319l, Lrp6, Man1a1, Mib1, Mme, Mmp14, Nkd2, Notch1, Nrsn1, Pdcd6, Pde6d, Pigt, Pikfyve, Psen1, Psmc5,
Rab11a, Rab11fip4, Rab22a, Rab6b, Rin3, Rp2, Sgk3, Sh3tc2, Sla2, Slc17a5, Slc30a8, Slc30a9, Snapin, Snx9, Spata1, Spg11, Spred2, Stoml1, Tbc1d23, Tbc1d7, Tfrc, Tm2d3, Traf7, Uqcc1, Usp6nl,
Wdr11

Genes annotated directly: is active in, IBA | located in, ISO (10):
- Als2cl (ALS2 C-terminal like)
- Amotl2 (angiomotin like 2)
- Cav1 (caveolin 1)
- Cav2 (caveolin 2)
- Flot2 (flotillin 2)
- Hap1 (huntingtin-associated protein 1)
- Hps4 (HPS4, biogenesis of lysosomal organelles complex 3 subunit 2)
- Numb (NUMB, endocytic adaptor protein)
- Ocln (occludin)
- Rac1 (Rac family small GTPase 1)

Genes annotated directly: is active in, IBA | located in, IEA; ISO (13):
Amotl1, Snx18, Arrb1, Gbp7, Flot1, Snx33, Fnbp1l, Gbp4, Agfg1, Rusc2, Htt, Amot, Tmem198

Genes annotated directly: located in, ISS; IEA; ISO (25):
App, Arrdc4, Azin2, Ebp, Ist1, Itsn1, Lgals8, Lrrk2, Map1lc3b, Mapk8ip3, Marchf2, Myoc, Nostrin, Phlda1, Rab11fip1, Rab5a, Rab5al1, Rab7a, Sigmar1, Slc39a4, Sod1, Tbc1d2, Tex101, Ttc5, Wls

GO term: cytoplasmic vesicle
A vesicle found in the cytoplasm of a cell.
Identifier: GO:0031410
Parent terms: is a intracellular vesicle; part of cytoplasm
Child terms with annotated genes: GARP complex (5); endosome (1020); Golgi-associated vesicle (101); transport vesicle (489); coated vesicle (247); endocytic vesicle (249); cytoplasmic vesicle membrane (999); chitosome (22); pigment granule (109); cytoplasmic vesicle lumen (21); synaptic vesicle protein transport vesicle (1); sperm cytoplasmic droplet (5); mitochondrion-derived vesicle (4); secretory vesicle (786); endosomal intralumenal vesicle (8); granular vesicle (2)
